Organism: Homo sapiens
Source: miEAA, miRTarBase mature

microRNAs (1):
- hsa-miR-335-5p

microRNA set: MEIS3P2
